# familial periodic paralysis

Organism: Homo sapiens
Source: DISEASES (Jensen lab), knowledge channel; confidence from 1 to 5

A metal metabolism disorder that is characterized by episodes of muscle paralysis in which the affected muscles become flaccid and the deep tendon reflexes disappear. Between the episodes the affected muscles usually work normally, and that are caused by mutations in genes involved in the sodium and calcium channels in nerve cells.

Genes annotated directly (2):
- CACNA1S (calcium voltage-gated channel subunit alpha1 S): confidence 5, MedlinePlus
- SCN4A (sodium voltage-gated channel alpha subunit 4): confidence 5, MedlinePlus

Identifier: DOID:1029
Synonyms: familial periodic paralyses; normokalemic periodic paralyses; normokalemic periodic paralysis
Parent terms: is a muscular disease; is a metal metabolism disorder
Child terms with annotated genes: hyperkalemic periodic paralysis (1); hypokalemic periodic paralysis (2)
